ZNF217 (Homo sapiens): relations recorded in MSigDB transcription factor motif sets

ZNF217 has its expression controlled by AR; CEBPB; FOXO4; NFE2.